Organism: Caenorhabditis elegans
Source: WormEnrichr library Phenotype GeneRIF Predicted zscore
Set type: genes predicted for the term from their co-expression with genes already linked to it

Genes (193):
ani-1, asd-1, ash-2, attf-2, atz-1, bath-9, baz-2, bet-2, bir-1, bra-1, brc-1, brf-1, bub-3, C02B10.4, C05D9.7, C06E1.1, C08F1.10, C08H9.16, C35E7.5, C39B5.2, C41D11.9, C50B6.3, C50F2.2, capg-1, ccep-97,
ccr-4, cdc-25.2, cdk-1, cdk-4, cdl-1, cdt-1, cec-4, cec-8, ced-4, ced-9, ceh-86, cfim-1, chdp-1, chk-1, cht-1, cic-1, citk-1, cks-1, cpsf-4, cya-1, cyb-1, cyk-4, cyn-10, dpff-1, dpy-26,
dpy-30, dscc-1, dsh-2, E02D9.1, EEED8.15, efl-1, ekl-4, elof-1, emb-5, epc-1, ergo-1, F12F6.1, F13A7.14, F13C5.2, F25H2.4, F33E2.5, F36D3.1, F52D10.2, F53H1.4, F54D5.5, F59E12.1, F59E12.9, fbxc-51, gfl-1, hcp-6,
hel-1, hil-3, his-24, his-72, hlh-2, hmg-1.1, hmg-1.2, hmg-11, hrpa-1, hst-6, htz-1, icp-1, ing-3, inx-2, inx-3, isw-1, jhdm-1, jmjd-2, K04G7.1, K05C4.7, kle-2, knl-3, let-418, lido-9, lin-54,
lsd-1, lsy-12, lsy-2, lsy-22, mbk-2, mcm-7, mdt-18, mei-1, mes-4, mig-14, mis-12, mom-5, mrg-1, nfyb-1, nmat-2, noca-1, nono-1, nova-1, nrd-1, orc-4, panl-3, par-2, pbrm-1, pcmd-1, pcn-1,
pig-1, plk-1, pola-1, pot-1, pqn-59, psf-3, R05F9.9, R09F10.3, rbr-2, rfc-3, rif-1.1, rsp-2, rsp-4, rsp-6, sam-4, sas-5, scc-1, scc-3, sdc-1, set-1, sex-1, sgo-1, ska-1, skr-21, snfc-5,
sorf-1, spdl-1, ssup-72, sto-1, sup-17, swsn-1, swsn-4, swsn-6, swsn-7, swsn-9, sys-1, T05H10.4, T05H4.11, T07F8.4, T23C6.4, T24B8.3, T26C12.3, tag-65, tam-1, top-1, top-2, tost-1, tres-1, ubc-3, ulp-2,
unc-37, unc-59, unc-61, unc-71, ung-1, vps-72, wrm-1, Y39G8B.2, Y42H9AR.4, Y48G1C.12, Y4C6B.1, Y69A2AR.28, Y82E9BR.17, zen-4, ZK1053.4, ZK484.3, ztf-18, ztf-8

Gene list: cell type morphology variant
